Organism: Mus musculus
Source: miEAA, GO Annotations indirect mature

microRNAs (6):
mmu-miR-1199-5p, mmu-miR-129-5p, mmu-miR-298-5p, mmu-miR-301b-3p, mmu-miR-344g-3p, mmu-miR-709

microRNA set: misfolded RNA binding (GO:0034336)
